GO term: cell redox homeostasis
Species: Candida parapsilosis CDC317
Database: Gene Ontology annotations
Description: Any process that maintains the redox environment of a cell or compartment within a cell.
Identifier: GO:0045454
Parent terms: is a cellular homeostasis
Aspect: biological process
Evidence codes: IEA electronic annotation

Genes annotated directly (2):
- CPAR2_603150 (glutathione peroxidase): acts upstream of or within, IEA
- CPAR2_500330 (uncharacterized protein): acts upstream of or within, IEA
